Relations of Homo sapiens IGHV5-51 in curated interaction databases, through Pathway Commons

IGHV5-51 interacts with PRNP (BioGRID) [PMID 36543142].